# abolished equatorial endocytosis during mitosis

Organism: Schizosaccharomyces pombe
Source: PomBase single-locus phenotype annotations

A cellular process phenotype observed in the vegetative growth phase of the life cycle in which endocytosis does not occur in the equatorial region of the cell during mitosis as in wild-type cells.

Genes whose perturbation gives this phenotype (3):
- cdc7 (serine/threonine protein kinase SIN pathway Cdc7): cdc7-24 (unknown, Not assayed or wild type, microscopy) PMID:16141239
- sid1 (PAK-like GC kinase Sid1): sid1-125 (amino_acid_mutation, Not assayed or wild type, microscopy) PMID:16141239
- sid2 (serine/threonine protein kinase (NDR family) Sid2): sid2-250 (amino_acid_mutation, Not assayed or wild type, microscopy) PMID:16141239

Identifier: FYPO:0006341
Synonyms: abolished equatorial endocytosis during mitosis during vegetative growth; equatorial endocytosis abolished during mitosis
Parent terms: is a abnormal endocytosis during vegetative growth
